# positive regulation of dendritic spine maintenance

Organism: Sus scrofa
Source: Gene Ontology annotations
Aspect: biological process
Evidence codes: IEA electronic annotation

Any process that activates or increases the frequency, rate or extent of dendritic spine maintenance.

Genes annotated directly (1):
- INS (insulin): involved in, IEA

Identifier: GO:1902952
Synonyms: up regulation of dendritic spine maintenance; up-regulation of dendritic spine maintenance; upregulation of dendritic spine maintenance
Parent terms: is a positive regulation of cell projection organization; is a regulation of dendritic spine maintenance
Regulates: positively regulates dendritic spine maintenance
